Organism: Homo sapiens
Source: Enrichr library GeDiPNet 2023
Set type: genes associated with a disease
Resource: http://gedipnet.bicnirrh.res.in/

Genes (10):
ADRA2A, AKT2, BSCL2, CAV1, CIDEC, HNRNPUL2-BSCL2, LIPE, LMNA, PLIN1, PPARG

Gene list: Partial Lipodystrophy
